Organism: Danio rerio
Source: Alliance of Genome Resources disease annotations
Evidence codes: IEA electronic annotation

Associated genes (12):
- ccl20a.3 (C-C motif chemokine ligand 20a, duplicate 3): marker via orthology, IEA based on CCL20 (Hsa)
- ccl20a.4 (C-C motif chemokine ligand 20a, duplicate 4): marker via orthology, IEA based on CCL20 (Hsa)
- ccl20b (C-C motif chemokine ligand 20b): marker via orthology, IEA based on CCL20 (Hsa)
- ccl20l (C-C motif chemokine ligand 20-like): marker via orthology, IEA based on CCL20 (Hsa)
- ccl38.1 (chemokine (C-C motif) ligand 38, duplicate 1): marker via orthology, IEA based on CCL2 (Hsa)
- ccl38.6 (chemokine (C-C motif) ligand 38, duplicate 6): marker via orthology, IEA based on CCL2 (Hsa)
- cd40 (CD40 molecule, TNF receptor superfamily member 5): marker via orthology, IEA based on CD40 (Hsa)
- cd40lg (CD40 ligand): marker via orthology, IEA based on CD40LG (Hsa)
- cxcl8a (C-X-C motif chemokine ligand 8a): marker via orthology, IEA based on CXCL8 (Hsa)
- cxcl8b.1 (C-X-C motif chemokine ligand 8b, tandem duplicate 1): marker via orthology, IEA based on CXCL8 (Hsa)
- cxcl8b.3 (C-X-C motif chemokine ligand 8b, tandem duplicate 3): marker via orthology, IEA based on CXCL8 (Hsa)
- il1b (interleukin 1, beta): implicated via orthology, IEA based on Il1b (Rno)

Disease: Lyme disease
A primary bacterial infectious disease that results in infection, has material basis in Borrelia burgdorferi, which is transmitted by blacklegged tick (Ixodes scapularis) or transmitted by western blacklegged tick (Ixodes pacificus). The infection has symptom fever, has symptom headache, has symptom fatigue, and has symptom skin rash called erythema migrans. If left untreated, infection can spread to joints, the heart, and the nervous system.
Identifier: DOID:11729
Synonyms: Bannwarth syndrome; Bannworth's syndrome; Lyme arthritis; Lyme borreliosis; neuroborreliosis; neurological Lyme disease
Parent terms: is a primary bacterial infectious disease; is a Tick-Borne Diseases; is a Borrelia Infections
